NONHSAG041748
Homo sapiens, miEAA, NPInter mature

microRNAs (13):
- hsa-miR-130a-3p
- hsa-miR-192-3p
- hsa-miR-199b-5p
- hsa-miR-215-5p
- hsa-miR-23a-3p
- hsa-miR-23b-3p
- hsa-miR-23c
- hsa-miR-371a-3p
- hsa-miR-431-5p
- hsa-miR-433-3p
- hsa-miR-520f-3p
- hsa-miR-532-3p
- hsa-miR-665
